Hereditary type 2 neuropathy
Homo sapiens, Enrichr library Rare Diseases AutoRIF Gene Lists

Set type: genes associated with a disease
Resource: https://amp.pharm.mssm.edu/geneshot/

Genes (285):
CAST, ATF3, DNAJB6, SLC25A46, MARCO, SCAI, NTRK2, WNK1, MIP, COMT, ATP7A, DNAJB2, GSDME, PHYH, LCAT, SH3TC2, TG, RET, LCN2, SPTA1, MVD, NAV1, MME, CUX2, PXMP2,
CIMAP3, DPT, XKR4, CCS, NES, MT-ND6, TDP1, REEP1, EGR2, BSCL2, SRY, MED25, NDRG1, HSPB3, SLC5A7, PRX, OPRM1, EEA1, SPG11, NRF1, NAPB, KIF1B, VIM, VCP, GJC2,
FGD4, GBA2, XG, CD80, EMP3, SOX10, MYO7A, NUCLEOLIN, SFN, FBXW10B, PRPH, LIMK2, TRHDE, INS, CXCL12, GAN, GPHN, TFG, NFIL3, MSN, DNM2, TPM3, RETREG1, NODAL, ARF3,
CYP2U1, TAT, LRRK2, MARS1, TRIM2, TP53, SLA, FAP, IGHMBP2, HMX3, TEKT3, MAD2L1BP, CYP3A5, MFN2, MOS, NF2, EGR1, TTR, CGNL1, IL1R1, APCS, PRDM12, CIC, HSPB8, BAX,
PLP1, NINJ1, LEPR, HGS, CD46, OPA3, PGC, BAG3, ACVR1, COX10, DCTN1, MTRFR, RABAC1, MT1A, CYP2D6, NEFL, RS1, ATXN3, G6PD, CNGA3, EN1, CXCR4, STS, CYP3A4, XPA,
ADM, DMD, STK39, ACTR1A, TFAM, MTMR2, PINK1, SLC26A5, ALDH2, ACTG1, ROCK1, OSR1, MT-ATP8, SLC12A6, SOD2, MPZ, NOS3, HK1, S1PR1, CNTF, GAL, CNGB3, SCN9A, LAMB1, GFAP,
EPHA5, HFE, ABCB1, NRAS, SIRT1, MYCL, GAPDH, APTX, USH2A, F5, RPL9, GK, MAG, PCDH15, MOK, GRB2, HP, FA2H, SBF2, PRNP, EPHX1, MMUT, HSPB6, AFP, CDH23,
FURIN, CA2, GCH1, OPA1, SPAST, SMS, MTM1, DNMT1, SPG7, TERT, SMN1, TUBB3, NGF, TRH, SCN2B, PNPLA6, SLC8A3, MAPKAPK2, SBF1, MYH2, NF1, RHO, LIPE, MTR, NQO1,
SNCG, TTF1, MYH14, C2, ATP7B, GDAP1, CD86, DPY30, LMNA, SPTLC1, ATXN1, PRPS1, POU4F3, MSI1, EMP2, ERG, SOD1, ERBB2, TYR, MERTK, TLX3, KIF1A, ZFYVE26, CASP3, NDRG4,
FH, HSPB2, GARS1, WNK4, GAS1, THTPA, GSTT1, NTRK1, GJB1, REN, SPG21, APOA2, ACVR1B, DST, RPE65, EPHA6, GJB2, ABCA4, HSPB1, PMP22, GPI, SPTLC2, TRPV1, HBA1, CYBA,
EPHA4, GSTM1, COX6A1, TYMP, HINT1, OLIG2, RELA, DYNC1H1, TNIK, MYC, NDRG2, MT-ATP6, MBP, GBA1, IBA57, POLG, MMEL1, LRSAM1, SLC12A2, GAB1, RHOA, C3, IMMT, KIN, TRPV4,
SIX1, LDLR, COIL, NR4A3, NDRG3, MYLIP, DYDC1, PTEN, MC1R, KIF5A
